TRHR (Homo sapiens): relations recorded in curated interaction databases

TRHR interacts with ACP2 (IntAct/BioGRID) [PMID 26186194, 28514442, 33961781]; ARRB1 (HPRD) [PMID 12393857]; C1QL4 (IntAct/BioGRID) [PMID 32296183]; CBX6 (BioGRID) [PMID 33961781]; COMT (IntAct/BioGRID) [PMID 32296183]; EFNA5 (IntAct/BioGRID) [PMID 32296183]; FAM241B (IntAct/BioGRID) [PMID 32296183]; FXYD6 (BioGRID) [PMID 32296183]; GJB2 (IntAct/BioGRID) [PMID 32296183]; IER3IP1 (IntAct/BioGRID) [PMID 32296183]; NIPAL4 (IntAct/BioGRID) [PMID 32296183]; PEDS1 (BioGRID) [PMID 32296183]; PEDS1-UBE2V1 (BioGRID) [PMID 32296183]; SLC39A2 (IntAct/BioGRID) [PMID 32296183]; SLC39A9 (IntAct/BioGRID) [PMID 32296183]; SLC41A1 (IntAct/BioGRID) [PMID 32296183]; TMEFF2 (IntAct/BioGRID) [PMID 32296183]; TMEM218 (IntAct/BioGRID) [PMID 32296183]; TMEM239 (IntAct/BioGRID) [PMID 32296183]; TRH (HPRD) [PMID 15117874]; UBE2J1 (IntAct/BioGRID) [PMID 32296183]; UBE2V1 (BioGRID) [PMID 32296183]; YIPF6 (IntAct/BioGRID) [PMID 32296183].